# TG(16:1(9Z)/22:2(13Z,16Z)/22:5(7Z,10Z,13Z,16Z,19Z))

Organism: Homo sapiens
Source: Harmonizome dataset HMDB Metabolites of Enzymes
Set type: metabolite
Association: protein-metabolite associations by manual literature curation
Measurement: association by literature curation

Genes (34):
APOA1, APOA4, APOA5, APOB, APOC3, APOE, CD36, CEL, CES1, CETP, CPT1A, CPT1B, CPT2, DGAT1, DGAT2, LIPA, LIPC, LIPE, LIPF, LIPG, LPL, MGLL, MOGAT1, MOGAT2, MOGAT3,
MTTP, P4HB, PLB1, PNLIP, PNLIPRP1, PNLIPRP2, PNPLA3, PNPLA4, SLC27A1

Link: http://www.hmdb.ca/metabolites/HMDB48872
